Organism: Xenopus laevis
Source: Alliance of Genome Resources disease annotations
Evidence codes: IEA electronic annotation

Associated genes (6):
- col2a1.L (collagen, type II, alpha 1 L homeolog): implicated via orthology, IEA based on COL2A1 (Hsa)
- col2a1.S (collagen, type II, alpha 1 S homeolog): implicated via orthology, IEA based on COL2A1 (Hsa)
- ext1.L (exostosin glycosyltransferase 1 L homeolog): marker via orthology, IEA based on EXT1 (Hsa)
- ext1.S (exostosin glycosyltransferase 1 S homeolog): marker via orthology, IEA based on EXT1 (Hsa)
- taf15.L (TATA-box binding protein associated factor 15 L homeolog): implicated via orthology, IEA based on TAF15 (Hsa)
- taf15.S (TATA-box binding protein associated factor 15 S homeolog): implicated via orthology, IEA based on TAF15 (Hsa)

Further genes annotated to more specific terms (1):
- nr4a3.L (nuclear receptor subfamily 4 group A member 3 L homeolog)

Disease: chondrosarcoma
A bone sarcoma that has material basis in cells derived from transformed cells that produce cartilage.
Identifier: DOID:3371
Synonyms: cartilaginous cancer; chondrosarcoma of bone; chondrosarcomas; primary chondrosarcoma of the bone
Parent terms: is a bone sarcoma
Child terms with annotated genes: extraskeletal myxoid chondrosarcoma (1)
